Organism: Canis lupus familiaris
Source: Gene Ontology annotations
Aspect: biological process
Evidence codes: IBA biological aspect of ancestor; IEA electronic annotation

Genes annotated directly (3):
- HGF: involved in, IBA; IEA
- MET (MET proto-oncogene, receptor tyrosine kinase): involved in, IEA
- MUC20 (mucin 20, cell surface associated): involved in, IEA; IBA

GO term: hepatocyte growth factor receptor signaling pathway
The series of molecular signals initiated by a ligand binding to a hepatocyte growth factor receptor, and ending with the regulation of a downstream cellular process, e.g. transcription.
Identifier: GO:0048012
Synonyms: HGF receptor signaling pathway; HGF receptor signalling pathway
Parent terms: is a cell surface receptor protein tyrosine kinase signaling pathway
